# ZHX3 (zinc fingers and homeoboxes 3)

Organism: Homo sapiens
Source: ChEA3 tissue library, colon
Content: genes co-expressed with the factor in samples of this tissue

Co-expressed genes (300):
PLCL1, SVIL2P, TRPC1, CACNA2D1, PCDHGB3, AKT3, COL21A1, SHC3, DPP6, SAMD4A, LIPI, ZNF569, ZEB1, LAMA2, PRKG1, NCAM2, PCDHGA7, FILIP1, PCDHGB5, PIK3R1, ITPR1, SLIT2, FAT4, DIP2C, PEG3,
FAM110B, FEM1B, HMCN1, MICU3, SLC2A3P2, SVEP1, PTGIS, PDGFRL, PRICKLE2, JCAD, SYNE3, ZNF354C, NT5DC3, CDS2, SPATA6, ZNF106, XXBAC-B562F10.12, SETBP1, FOXN3, RP11-686D22.7, CTD-2265D6.2, RNF150, AGTR1, RP11-392A14.9, STARD13,
DIXDC1, RAB11FIP1P1, FLG, KCNMA1, STON1, ARHGEF26, MXRA7, XYLT1, LONRF2, BNC2, SHLD2P3, RBM24, KANK1, TMEM150C, AMYP1, OSBPL1A, RNF217, RP11-724O16.1, ZDBF2, RP11-47G11.2, RPSAP16, AL590762.11, FAM13B, HIPK3, KB-67B5.12,
AC007229.3, LIFR, AC013461.1, MPDZ, TEAD1, CDON, MTCO1P55, RP11-885L14.1, FZD4, RCC2P4, CSPG4, MRPS21P1, RP1-37M3.8, PCGF7P, RPL13, CHIC1, UBE2MP1, RP11-126O22.10, LRRFIP1P1, RP11-65E22.2, PRELP, PKD2, RP11-490H24.5, DMD, CNTLN,
DDR2, SLC8A1, C3orf80, TWIST2, TMEM245, SVIL, C22orf23, ATP2B4, RP4-657E11.10, RP11-477G18.2, RGPD8, MTURN, PALLD, PHB1P15, SEMA3A, CLIP1, PCDHB9, PRUNE2, DYNC2H1, DNM1P47, MTND2P33, RP11-530N7.2, LMOD1, AMOTL1, RUNX1T1,
ERC1, BTC, TGFBR3, WWTR1, WI2-89927D4.1, COMP, ANK2, LRCH2, AC010646.3, GABRR2, UBE4B, PDZRN3, RAB9B, ARHGAP10, CCBE1, MAMDC2, TNRC6B, MEIS2, ACACB, SUDS3P1, EEF2K, PRKD1, MID2, RP11-154D3.1, SHISAL1,
LAMC1, PIK3CA, KIAA1755, RP11-346M5.1, ASB5, FRY, WASHC2EP, MEIS1, HDAC4, IGF1R, PTCHD1, PTGER3, SLITRK3, PAIP1P1, RP11-1217F2.1, RASSF8, SPDYA, KANK2, FYCO1, NCKAP1, NPTX1, TNS1, TACR2, PLCB1, EMC3-AS1,
SYDE2, MACF1, EVC2, PCDHGA11, CFL2, INPP5A, TIMP4, SASH1, PURA, ZCCHC24, CLMP, ACSM6, MAB21L2, HNRNPA1P4, MSRB3, NAV2, TTBK2, KCNK12, NOVA1, CLIP4, CAND2, TTC3P1, TSPYL5, DGKE, Z97634.3,
PARD3B, CACNA1C, LMO3, PGM5, AKR1B10P2, PRDM6, LARGE1, PARVA, FBXW11, RP11-710M11.1, ITGA1, MRGPRF, SORBS1, NPR1, MDFIC, SLIT3, NFIX, WDFY3, RSF1, AC073052.1, KAT6B, RP11-797H7.1, CROCCP3, MYOCD, PBX1,
FOXP2, ABCA1, DNM1P51, TRO, NIPAL4, PDZRN4, BMPR1A, PYGO1, NBEA, NRXN3, SYNM, TPM1, SMAD9, RP11-680G24.4, KLHL5, CALHM5, TBC1D1, FHOD3, TMEM179, RBPMS, CAP2, FGF10, OMD, LPP, MYOM1,
RP4-575N6.2, ADRA1A, RBMS3, PCDHB10, SESTD1, RP11-536C10.12, AAK1, DNAAF9, IRAG1, VGLL3, NACC2, CAMSAP2, BLTP3A, HHIPL1, PTPN14, FERMT2, FBXO30, SOCS5, PCDHGB9P, RBMX, PTPRG, SCN9A, PLIN4, NLGN1, C19orf44,
SPART, CC2D2A, ANTXR2, PLA2R1, TRAK2, DGKB, POPDC1, NPIPP1, ABCA6, KRT18P25, DCHS1, CHL1, BACE1, MYO9A, RP11-188C12.2, CLASP1, STARD9, DLC1, FBXO32, NPR2, SUMO2P1, ANGPTL1, ATP10D, RP11-288K12.1, SYNC
